Organism: Homo sapiens
Source: miEAA, NPInter mature

microRNAs (14):
hsa-miR-1184, hsa-miR-1289, hsa-miR-1908-5p, hsa-miR-2861, hsa-miR-29b-2-5p, hsa-miR-3116, hsa-miR-3198, hsa-miR-412-3p, hsa-miR-4294, hsa-miR-4309, hsa-miR-4323, hsa-miR-663a, hsa-miR-760, hsa-miR-769-3p

microRNA set: SMARCD3
